Set: pentose phosphate pathway
Species: Homo sapiens
Database: Harmonizome dataset KEGG Pathways
Description: The process in which glucose is oxidized, coupled to NADPH synthesis. Glucose 6-P is oxidized with the formation of carbon dioxide (CO2), ribulose 5-phosphate and reduced NADP; ribulose 5-P then enters a series of reactions interconverting sugar phosphates. The pentose phosphate pathway is a major source of reducing equivalents for biosynthesis reactions and is also important for the conversion of hexoses to pentoses. (Gene Ontology, GO_0006098)
Link: http://www.genome.jp/kegg/pathway/hsa/hsa00030.html
Set type: pathway
Association: protein-pathway associations from curated pathways
Measurement: association by literature curation

Genes (26):
- ALDOA (aldolase, fructose-bisphosphate A)
- ALDOB (aldolase, fructose-bisphosphate B)
- ALDOC (aldolase, fructose-bisphosphate C)
- DERA (deoxyribose-phosphate aldolase)
- FBP1 (fructose-bisphosphatase 1)
- FBP2 (fructose-bisphosphatase 2)
- G6PD (glucose-6-phosphate dehydrogenase)
- GPI (glucose-6-phosphate isomerase)
- H6PD (hexose-6-phosphate dehydrogenase/glucose 1-dehydrogenase)
- PFKL (phosphofructokinase, liver type)
- PFKM (phosphofructokinase, muscle)
- PFKP (phosphofructokinase, platelet)
- PGD (phosphogluconate dehydrogenase)
- PGLS (6-phosphogluconolactonase)
- PGM1 (phosphoglucomutase 1)
- PGM3 (phosphoglucomutase 3)
- PRPS1 (phosphoribosyl pyrophosphate synthetase 1)
- PRPS1L1 (phosphoribosyl pyrophosphate synthetase 1 like 1)
- PRPS2 (phosphoribosyl pyrophosphate synthetase 2)
- RBKS (ribokinase)
- RPE (ribulose-5-phosphate-3-epimerase)
- RPIA (ribose 5-phosphate isomerase A)
- TALDO1 (transaldolase 1)
- TKT (transketolase)
- TKTL1 (transketolase like 1)
- TKTL2 (transketolase like 2)
